Sec61 translocon complex
Drosophila melanogaster, Gene Ontology annotations

A translocon complex that contains a core heterotrimer of conserved alpha, beta and gamma subunits, and may contain additional proteins (translocon-associated proteins or TRAPs); in budding yeast the core proteins are Sec61p, Sbh1p, and Sss1p. The Sec61 translocon complex functions in cotranslational and posttranslational translocation events.

Identifier: GO:0005784
Parent terms: is a translocon complex
Aspect: cellular component
Evidence codes: IBA biological aspect of ancestor; IEA electronic annotation; ISS sequence or structural similarity; NAS non-traceable author statement

Genes annotated directly (4):
- CG8860 (uncharacterized protein): part of, NAS PMID:15901661; ISS
- Sec61alpha (Sec61 alpha subunit): part of, NAS PMID:15901661; IBA
- Sec61beta (Sec61 beta subunit): part of, NAS PMID:15901661; IEA; IBA
- Sec61gamma (Sec61 gamma subunit): part of, NAS PMID:15901661; ISS
